Organism: Homo sapiens
Source: Comparative Toxicogenomics Database

Marker or mechanism genes (4):
- EYA1 (EYA transcriptional coactivator and phosphatase 1): PMID 12834866
- SIX1 (SIX homeobox 1): OMIM 113650
- SIX5 (SIX homeobox 5): OMIM 610896
- TFAP2A (transcription factor AP-2 alpha): PMID 19685247

Disease: Branchio-Oto-Renal Syndrome
Identifier: MESH:D019280
